# Centriacinar Emphysema

Organism: Homo sapiens
Source: DisGeNET, curated associations
Class: Disease or Syndrome

Associated genes (12):
- MMP9 (matrix metallopeptidase 9): score 0.31; CTD; 1 papers
- TGFB1 (transforming growth factor beta 1): score 0.31; CTD; 1 papers
- TNF (tumor necrosis factor): score 0.31; CTD; 1 papers
- AGER (advanced glycosylation end-product specific receptor): score 0.30; CTD; 1 papers
- CYP2A6 (cytochrome P450 family 2 subfamily A member 6): score 0.30; CTD; 1 papers
- ELN (elastin): score 0.30; CTD; 1 papers
- EPHX1 (epoxide hydrolase 1): score 0.30; CTD; 1 papers
- HMOX1 (heme oxygenase 1): score 0.30; CTD; 1 papers
- ITGB6 (integrin subunit beta 6): score 0.30; CTD; 1 papers
- MMP2 (matrix metallopeptidase 2): score 0.30; CTD; 1 papers
- MMP12 (matrix metallopeptidase 12): score 0.30; CTD; 2 papers
- SERPINA1 (serpin family A member 1): score 0.30; CTD; 1 papers

UMLS: C0221227
